ZBTB7C (Homo sapiens): relations recorded in curated interaction databases

ZBTB7C interacts with BACH2 (BioGRID) [PMID 33961781]; CDC5L (IntAct/BioGRID) [PMID 20467437]; GATAD2B (BioGRID) [PMID 33961781]; HSCB (IntAct/BioGRID) [PMID 28380382]; JUN (BioGRID) [PMID 27646874]; KLHL29 (BioGRID) [PMID 33961781]; MBD3 (BioGRID) [PMID 33961781]; PIAS1 (BioGRID) [PMID 28571744]; PIP5K1A (BioGRID) [PMID 33961781]; RETREG1 (IntAct/DIP) [PMID 26040720]; SREBF1 (BioGRID) [PMID 22331133]; ZBTB17 (BioGRID) [PMID 21804610]; ZBTB3 (BioGRID) [PMID 33961781]; ZBTB5 (BioGRID) [PMID 33961781]; ZBTB7A (BioGRID) [PMID 33961781]; ZBTB7B (BioGRID) [PMID 33961781].